# mitochondrial complex III deficiency nuclear type 8

Organism: Saccharomyces cerevisiae S288C
Source: Alliance of Genome Resources disease annotations
Evidence codes: IEA electronic annotation; IMP mutant phenotype; ISS sequence or structural similarity

A mitochondrial complex III deficiency characterized by childhood onset of progressive neurodegeneration that has material basis in homozygous mutation in the LYRM7 gene on chromosome 5q23.

Associated genes (1):
- MZM1 (Mzm1p): implicated, IMP PMID:26912632; ISS based on LYRM7 (Hsa) PMID:26912632 | implicated via orthology, IEA based on LYRM7 (Hsa)

Identifier: DOID:0080117
Synonyms: MC3DN8
Parent terms: is a mitochondrial complex III deficiency
